Organism: Gallus gallus
Source: miEAA, miRBase Seed family mature

microRNAs (1):
gga-miR-6627-3p

microRNA set: GAAUGAA
